GO term: viral budding
Species: Caenorhabditis elegans
Database: Gene Ontology annotations
Description: A viral process by which enveloped viruses acquire a host-derived membrane enriched in viral proteins to form their external envelope. The process starts when nucleocapsids, assembled or in the process of being built, induce formation of a membrane curvature in the host plasma or organelle membrane and wrap up in the forming bud. The process ends when the bud is eventually pinched off by membrane scission to release the enveloped particle into the lumenal or extracellular space.
Identifier: GO:0046755
Parent terms: is a viral process; part of virion assembly
Aspect: biological process
Evidence codes: IBA biological aspect of ancestor

Genes annotated directly (1):
- mvb-12 (Multivesicular body subunit 12A): involved in, IBA
